COL21A1 (Homo sapiens): relations recorded in curated interaction databases

COL21A1 interacts with C1QTNF1 (BioGRID) [PMID 33961781]; CFTR (IntAct) [PMID 35156780]; COL14A1 (BioGRID) [PMID 33961781]; COL4A2 (BioGRID) [PMID 33961781]; COLGALT2 (BioGRID) [PMID 33961781]; PLOD1 (BioGRID) [PMID 33961781]; PLOD2 (BioGRID) [PMID 33961781]; PLOD3 (BioGRID) [PMID 33961781].